# HDAC9 (histone deacetylase 9)

Organism: Homo sapiens
Source: RegNetwork

Targets (32):
- APP (amyloid beta precursor protein)
- BCL6 (BCL6 transcription repressor)
- CBX5 (chromobox 5)
- CDKN2A (cyclin dependent kinase inhibitor 2A)
- CFLAR (CASP8 and FADD like apoptosis regulator)
- CITED2 (Cbp/p300 interacting transactivator with ED-rich tail 2)
- CTBP1 (C-terminal binding protein 1)
- DIRAS3 (DIRAS family GTPase 3)
- ESR1 (estrogen receptor 1)
- ETV6 (ETS variant transcription factor 6)
- HDAC1 (histone deacetylase 1)
- HDAC3 (histone deacetylase 3)
- HDAC4 (histone deacetylase 4)
- HSPA5 (heat shock protein family A (Hsp70) member 5)
- IGFBP1 (insulin like growth factor binding protein 1)
- IL18 (interleukin 18)
- MEF2A (myocyte enhancer factor 2A)
- MMP13 (matrix metallopeptidase 13)
- MYEF2 (myelin expression factor 2)
- NCOR1 (nuclear receptor corepressor 1)
- NFKB1 (nuclear factor kappa B subunit 1)
- PRL (prolactin)
- RELA (RELA proto-oncogene, NF-kB subunit)
- SIN3A (SIN3 transcription regulator family member A)
- SIN3B (SIN3 transcription regulator family member B)
- STAT6 (signal transducer and activator of transcription 6)
- SUMO1 (small ubiquitin like modifier 1)
- SUMO2 (small ubiquitin like modifier 2)
- TNFRSF10B (TNF receptor superfamily member 10b)
- TP53 (tumor protein p53)
- USF1 (upstream transcription factor 1)
- ZBTB16 (zinc finger and BTB domain containing 16)
